Organism: Homo sapiens
Source: Enrichr library BioPlex 2017
Set type: proteins that physically interact with the named protein or belong to its complex
Resource: http://bioplex.hms.harvard.edu/

Genes (23):
- ITFG2 (integrin alpha FG-GAP repeat containing 2)
- RAB3GAP1 (RAB3 GTPase activating protein catalytic subunit 1)
- MT-ND1 (mitochondrially encoded NADH dehydrogenase 1)
- OSBP (oxysterol binding protein)
- PTCH1 (patched 1)
- DENND6A (DENN domain containing 6A)
- TYW1 (tRNA-yW synthesizing protein 1 homolog)
- BLZF1 (basic leucine zipper nuclear factor 1)
- PDZD8 (PDZ domain containing 8)
- SGPL1 (sphingosine-1-phosphate lyase 1)
- FAM171A2 (family with sequence similarity 171 member A2)
- SLC25A30 (solute carrier family 25 member 30)
- BTN2A2 (butyrophilin subfamily 2 member A2)
- FMN2 (formin 2)
- PLCB1 (phospholipase C beta 1)
- KPTN (kaptin, actin binding protein)
- HLA-DPA1 (major histocompatibility complex, class II, DP alpha 1)
- UPK3BL1 (uroplakin 3B like 1)
- POTEF (POTE ankyrin domain family member F)
- ATP2A3 (ATPase sarcoplasmic/endoplasmic reticulum Ca2+ transporting 3)
- ZNRF4 (zinc and ring finger 4)
- TMX4 (thioredoxin related transmembrane protein 4)
- CD1B (CD1b molecule)

Set: BTN2A1
